GPR31 (Homo sapiens): relations recorded in curated interaction databases

GPR31 interacts with HRAS (IntAct) [PMID 28619714]; KRAS (IntAct) [PMID 28619714]; NRAS (IntAct) [PMID 28619714].